Organism: Caenorhabditis elegans
Source: ChIP-Atlas target genes
Method: ChIP-seq peaks within 1 kb of the transcription start site, averaged over public experiments; at most 1,000 genes are listed

Genes ranked by mean peak score (1000):
C26H9A.3, Y80D4G.2, Y57G11C.8, trf-2, Y51B9A.5, K08D8.6, K08D8.1, Y8A9A.2, Y62E10A.3, clec-9, C55C3.8, frm-5.2, fbxa-75, sre-47, clec-223, Y23H5B.3, Y61B8B.3, his-37, C50F4.6, ZK1053.2, clc-23, F39E9.14, C53C11.4, T27A8.7, his-66,
his-65, his-58, his-57, his-47, cyp-31A2, urm-1, taf-11.3, sly-1, sip-1, fbxb-58, ins-39, F16G10.6, unc-82, zip-11, age-1, C06B3.6, srh-246, pck-2, elk-2, his-48, F09E10.1, asp-19, Y41E3.13, K08F11.1, Y62H9A.7,
C06B3.7, Y1A5A.1, C36E8.6, snf-7, mog-4, F44E7.5, Y47H10A.4, his-60, his-59, Y54B9A.1, T24D8.6, fbxa-221, his-62, his-61, his-68, his-67, alg-5, his-64, his-63, rpa-2, Y57G11C.1130, M162.15, rgs-8.2, egas-1, srt-28,
ego-1, F26A3.4, C24B9.3, set-16, drr-2, wee-1.3, Y53C12A.6, Y53C12A.11, nhr-141, C17H11.4, his-9, his-26, his-25, his-14, his-13, his-10, cdk-14, Y71A12B.12, C52E2.3, C52E2.2, B0511.11, ZC262.7, sdc-2, rsa-1, clec-87,
kin-14, fbxb-72, set-21, rpl-7A, snt-5, ZK1248.17, H41C03.3, ZC204.13, clec-78, fat-6, srz-62, his-44, his-43, his-16, his-15, his-12, his-11, lgg-1, C32D5.8, ugt-24, C49A9.6, rpl-3, Y53F4B.7, tasp-1, rnf-113,
K01G5.10, his-56, his-55, his-46, his-45, hsp-60, Y22D7AL.10, F23C8.7, rsp-8, slc-17.6, trap-3, sec-61.B, rps-28, Y41D4B.4, thoc-7, T13G4.4, clec-122, Y20F4.8, B0035.21, etfr-1, srx-93, M01G12.10, ZK822.9, nlp-4, F59C6.18,
W07G1.1, K08E7.8, C09B9.7, F55H12.2, F20D12.12, best-18, his-41, rgs-8.1, his-32, his-31, rps-10, tmem-39, T13B5.9, fbxc-30, fbxc-29, cpt-3, fil-2, rpl-37A, bop-1, dpsm-1, czw-1, cpg-1, dod-3, irld-1, srsx-6,
cnc-4, cnc-3, scrm-6, Y43F4A.4, F13H8.2, rpl-10a, Y71F9AL.9, gtf-2H5, icl-1, R12A1.3, Y105C5A.10, F21H12.3, eef-1G, ctf-4, T25D1.3, C25H3.3, C25H3.14, ztf-9, Y48G10A.2, str-52, srbc-20, F14F7.5, F31F7.1, C04A11.5, wip-1,
larp-1, ndk-1, cert-1, pmp-2, vamp-8, his-54, his-53, his-52, his-51, his-22, his-21, his-20, his-19, rpl-35, oac-50, eef-1A.2, ZC262.4, T04D3.8, Y106G6E.8, klp-6, F02E11.7, T21B10.3, rps-24, rpl-15, K11H12.8,
K11H12.1, Y53F4B.26, his-18, his-17, frpr-13, F18E3.13, his-34, his-33, his-30, his-29, moc-6, col-52, srv-21, spat-2, mecr-2, his-50, his-49, his-28, his-27, K06C4.1, F07B7.8, osm-11, hil-4, adh-1, tald-1,
col-181, laat-1, T28B8.1, fbxa-83, T26A8.4, pdtf-1, F55G7.1, vps-39, Y73F8A.14, B0284.3, syp-4, C09G1.2, C04B4.6, cfim-2, srw-67, wrt-5, pcn-1, cebp-1, T02E1.2, oaz-1, srz-32, zip-5, unc-45, algn-7, F26F12.2,
mcm-3AP, sdz-19, F13H8.8, frm-7, F55C5.17, lgc-26, F28H1.5, F48D6.4, F09F7.6, ccar-1, twk-21, nhr-48, cyn-7, bath-36, Y75B12B.3, Y116F11B.17, C50D2.6, agns-1, C14B9.3, B0507.3, oac-12, top-2, npp-3, F44E5.5, Y73F4A.1,
nssp-50, egg-5, rps-13, B0410.3, Y51A2B.5, Y51A2B.4, T19H5.4, rpl-18A, cyc-2.1, Y17G9B.5, set-25, sucl-1, snpc-3.4, lin-24, T24E12.13, srx-125, nfx-1, col-85, acs-13, R11.4, col-72, sru-9, rol-1, nlp-76, lin-46,
R186.8, R186.3, eel-1, tim-1, Y75B8A.23, C35E7.9, slfl-3, rpl-12, hsp-16.49, hsp-16.11, btb-7, epg-9, T07A9.14, trpl-5, pdl-1, hsp-12.3, F38E11.9, scl-3, scl-2, epc-1, Y111B2A.12, B0261.6, mtm-3, srh-269, rsp-6,
C33H5.13, drap-1, F21C3.6, ntl-11, H27M09.5, ints-8, fust-1, F42A10.9, arrd-24, dpy-11, ogdh-1, hsp-16.1, cmtr-1, his-4, his-3, AH10.2, Y81B9A.2, rps-20, ekl-4, zig-9, clec-250, gpap-1, brc-1, scpr-1, vps-45,
F44E5.4, T13C5.6, C14F11.7, sec-61.A, rps-18, mfsd-13.1, imb-1, spe-41, pod-2, W09B6.4, rpl-6, K06A4.10, sec-15, C28G1.2, Y43F8B.23, erh-2, apc-11, bag-1, Y48G1C.13, tba-1, cox-5B, R155.3, tag-340, nhl-2, sqrd-1,
cal-1, T28H10.2, F53B2.8, F23B12.4, T21D12.7, ZC250.4, M02F4.2, H37A05.4, Y39A3B.7, rab-14, nipi-3, rps-15A, polh-1, nol-10, F16G10.9, sre-44, rps-23, dpm-3, mus-101, Y48G1C.8, Y20F4.4, F37D6.3, smo-1, K12C11.7, Y94H6A.10,
cut-5, K02D10.8, zip-2, ubc-6, aka-1, R04F11.5, R04F11.2, phip-1, pas-5, lsm-5, his-6, his-5, cids-2, Y71G12B.13, bmy-1, F09E5.11, ugt-12, T24B8.3, T19H12.2, vha-12, nlp-33, ZK1010.5, T19C4.24, F45D3.4, cht-4,
duo-3, plrg-1, ins-13, icd-1, C56C10.7, R03D7.2, B0205.9, unc-85, rpl-19, W01D2.3, F55A11.6, sna-2, T13F2.6, nhr-68, lin-36, H12C20.7, K08E3.2, C04F12.7, lec-6, gpa-1, Y55B1AR.2, lsy-22, enu-3.1, smrd-1, cye-1,
cup-14, ndub-8, F23F12.12, rsp-5, rpl-22, nfm-1, ify-1, T28D9.11, T28D9.1, R11A5.6, F19B6.3, srsx-7, dnj-13, F54D5.9, rpl-36A, nuo-1, C09H10.4, maph-1.3, nurf-1, atm-1, F56C11.3, tos-1, srp-7, cpi-1, wrb-1,
mdh-1, Y50D4A.6, gex-3, lin-54, W02D3.4, W02D3.13, F13C5.2, mig-38, F40F11.3, lin-13, mek-5, C37A2.8, skpt-1, lin-56, lin-23, bet-2, ZK470.2, F48E8.8, pqn-82, cacn-1, zfp-3, mif-4, ipla-6, cnk-1, spd-5,
npp-6, hsp-90, F17C11.12, F17C11.11, C47E8.4, C47E8.11, iff-2, cpg-2, F54C9.14, rps-3A, ifet-1, ztf-22, tmed-10, tag-115, che-6, T28D9.4, nbs-1, kel-3, srg-16, lgc-42, rpl-41.2, rpl-41.1, prp-19, gnrr-1, emb-1,
K10D2.5, C09E7.7, miz-1, mbf-1, catp-8, Y46G5A.36, srh-2, F56H6.2, enu-3.5, cec-7, usp-48, imp-2, enpl-1, F30A10.9, ttll-9, imp-1, gskl-2, atp-3, F27C1.2, F09E5.8, W09D10.5, lep-2, egrh-2, Y43F8A.2, M01H9.5,
hsp-3, C15H9.5, marb-1, gck-1, fmo-2, ZK622.4, pqn-27, nhr-121, E01G4.3, drn-1, clec-221, T16D1.1, gmap-2, srbc-3, F31E3.6, F17E5.2, ubc-9, daf-2, F29B9.5, rpl-29, B0513.4, tiar-1, clu-1, catp-1, prp-40,
F54E12.2, lelo-4, mei-2, C16C8.10, cpt-2, C08F8.9, K02A6.3, rbr-2, maa-1, C18D11.3, Y57G11C.5, tre-1, sec-61.G, dad-1, F32D8.7, F32D8.13, F21A9.1, twk-45, W04G5.8, W04G5.16, fbxo-11.2, xbp-1, nra-3, jtr-1, Y77E11A.7,
fbxa-12, lsm-6, W09C5.12, oma-2, H39E23.3, elpc-4, cpz-1, C26B2.7, rae-1, Y54G2A.19, C34C12.8, W03D8.3, lin-59, his-8, his-7, epg-7, ppm-2, egl-17, syd-2, pro-1, R05D7.3, eif-2Bgamma, F35C5.3, rps-27A, lbp-9,
sre-23, lelo-2, T22B7.7, hal-3, dnj-20, Y62F5A.12, vps-32.1, clec-175, rps-16, mut-15, let-607, fib-1, cpl-1, eelo-2, uba-1, pot-3, cls-2, R107.5, tdo-2, C28D4.10, rpl-21, C14B9.10, wdr-23, serp-1.1, pud-2.2,
pud-1.2, pud-1.1, gdi-1, melo-1, T05A12.4, T05A12.3, ubl-5, mec-6, R119.3, tyr-5, mdl-1, ajm-1, vps-41, nstp-10, hsp-1, his-35, ehbp-1, cnnm-2, cdc-48.1, R04E5.9, pdi-6, mdt-8, clec-42, clec-246, Y116F11B.2,
T01C3.3, F57G12.1, fubl-1, F11A6.16, C52G5.2, hcp-1, C23G10.1, sld-2, larp-5, F09C6.16, daf-14, T19C9.8, C34D1.4, ZK1290.5, Y56A3A.33, W03B1.5, F17H10.1, sym-4, npp-18, VB0393L.2, srx-115, sru-45, rpb-5, jhdm-1, Y45G5AM.6,
vha-1, sqv-3, nbet-1, Y59E9AL.36, C27A2.12, Y50D4A.1, rpl-28, mrps-7, mrpl-49, bus-12, Y57G11C.3, wwp-1, unc-101, icd-2, gtf-2H1, Y59A8B.24, puf-9, atat-2, F39G3.3, F07H5.13, upp-1, ttr-57, rpl-5, pqn-39, col-38,
aakg-4, srlf-29, F53F10.1, F46B3.23, ntl-2.1, cyp-14A4, Y17G7B.21, lgg-2, cbp-1, Y43F8B.2, F54H12.10, ran-1, T21H3.1, F25A2.1, rpl-31, pcyt-2.1, gfat-1, taf-12, sgt-1, btbd-10, F46H5.2, C18B12.4, ppat-1, dyf-13, cec-5,
F58D5.5, F08G5.3, C36A4.4, lin-42, F22B7.9, vps-60, ubql-1, spin-2, pdi-3, dos-1, F41E6.15, C39E9.8, spc-1, rpl-38, pod-1, alh-1, C18A3.10, wapl-1, syp-5, htz-1, chat-1, nhr-247, fkh-7, col-106, F21C10.10,
trap-2, sre-40, scd-1, ile-2, fzr-1, atx-2, K07E3.2, ecps-1, pud-2.1, lsm-3, Y62E10A.13, Y41E3.1, myrf-1, ZK250.2, nssp-40, Y73B6BL.270, M70.1, snr-4, F53A3.7, F44E7.4, F14F8.8, sdhd-1, rnh-2, rfc-1, pmp-3,
mtr-4, mrpl-15, mmab-1, catp-6, C05C10.2, unc-58, srv-11, srh-104, gst-27, gst-26, aat-3, C01C4.3, C25B8.8, wts-1, ikke-1, Y18D10A.4, T20F10.2, R107.2, W01A11.1, unc-69, unc-50, sas-7, par-3, ostf-4, plg-1,
par-5, dpy-23, M117.3, F39G3.4, K02C4.2, ins-37, clec-114, ZC373.2, gtnt-15, pbs-4, fbxa-15, ZK792.1, pugs-8, K05F1.6, kin-29, F42C5.9, slc-25A42, nhr-76, cfim-1, bath-20, Y65B4BL.6, F47D12.9, gpb-1, F44E5.17, clec-113,
cct-7, T10B5.4, snpn-1, din-1, chd-1, D1054.18, ttr-25, mmcm-1, anmt-2, snx-17, saeg-1, gsa-1, eif-3.B, cey-1, cdk-7, abhd-3.2, ZK816.3, Y105C5A.1272, Y105C5A.1268, C11E4.8, lea-1, far-4, ddx-23, rpn-9, mps-3,
T06D8.9, T06A4.3, T06A4.1, F44E7.3, rab-7, mex-1, ins-29, ifc-2, frpr-10, dpy-27, coel-1, ZC334.13, W03C9.5, E02C12.12, C41G7.15, sws-1, slc-36.1, nhr-32, mrps-35, mom-1, lev-9, klp-19, hcp-3, chst-1, cec-1,
ZK1127.3, K09H9.7, H05C05.4, H05C05.1, C41C4.9, twf-2, sms-2, set-4, set-26, lam-1, hrpu-1, epn-1, arr-1, Y75B12B.11, tsr-2, Y42G9A.2, W03F8.4, M02B1.3, C06B8.7, mpk-2, ceh-2, acer-1, F12D9.2, xpf-1, tars-1,
kel-1, ife-3, E02H9.3, B0348.10, lmd-2, lin-7, cox-5A, Y54G11A.17, elof-1, unc-108, msrp-2, hsp-25, F53A9.8, mesp-1, myrf-2, erd-2.1, zhp-3, sri-16, trd-1, tbc-9, supr-1, srz-97, seld-1, sars-2, rocf-1,
pqn-71, nmat-2, lin-3, isp-1, islo-1, grl-26, dnj-28, clec-57, chs-1, Y40C7B.4, fbxl-4, T25G3.1, F36H1.12, rpl-17, ect-2, aps-3, Y4C6B.3, Y48G8AL.7, mbk-1, acly-2, F29B9.7, vha-8, sma-9, hrpa-1, fre-1

Factor: coh-3 (Rad21/Rec8-like protein C-terminal eukaryotic domain-containing protein)
